# Fanconi renotubular syndrome 2

Organism: Rattus norvegicus
Source: Alliance of Genome Resources disease annotations
Evidence codes: IEA electronic annotation

A Fanconi syndrome that has material basis in homozygous mutation in the SLC34A1 gene on chromosome 5q35.

Associated genes (1):
- Slc34a1 (solute carrier family 34 member 1): implicated via orthology, IEA based on SLC34A1 (Hsa)

Identifier: DOID:0080758
Synonyms: FRTS2
Parent terms: is a autosomal recessive disease; is a Fanconi syndrome
